NFKBIL1 (Homo sapiens): relations recorded in curated interaction databases

NFKBIL1 interacts with ACIN1 (BioGRID) [PMID 33961781]; ADIPOR1 (IntAct/BioGRID) [PMID 21988832]; AFF4 (BioGRID) [PMID 33961781]; AHCYL1 (BioGRID) [PMID 33961781]; AHCYL2 (IntAct/BioGRID) [PMID 28514442, 33961781]; AP3B1 (BioGRID) [PMID 33961781]; AP3B2 (BioGRID) [PMID 33961781]; ARRB2 (IntAct/BioGRID) [PMID 28514442, 33961781]; BMP2K (IntAct) [PMID 35452674]; BRD2 (BioGRID) [PMID 33961781]; BRD3 (BioGRID) [PMID 31753913]; C2orf88 (IntAct/BioGRID) [PMID 21988832]; CASP10 (IntAct/BioGRID) [PMID 21988832]; CCDC85A (BioGRID) [PMID 33961781]; CD6 (BioGRID) [PMID 33961781]; CHD7 (BioGRID) [PMID 33961781]; CHD8 (BioGRID) [PMID 33961781]; CHD9 (BioGRID) [PMID 33961781]; CLEC18C (IntAct/BioGRID) [PMID 21988832]; CLK2 (BioGRID) [PMID 33961781]; CWC22 (BioGRID) [PMID 33961781]; CXXC1 (BioGRID) [PMID 33961781]; DNAAF8 (BioGRID) [PMID 33961781]; DVL2 (BioGRID) [PMID 36398662]; E2F1 (BIND) [PMID 12808131].
NFKBIL1 interacts with EAF1 (IntAct/BioGRID) [PMID 26186194, 28514442, 33961781]; GEMIN4 (IntAct/BioGRID) [PMID 17353931]; GPATCH8 (BioGRID) [PMID 33961781]; GPR156 (IntAct/BioGRID) [PMID 28514442, 33961781]; H4C1 (BioGRID) [PMID 30804502]; H4C11 (BioGRID) [PMID 30804502]; H4C12 (BioGRID) [PMID 30804502]; H4C13 (BioGRID) [PMID 30804502]; H4C14 (BioGRID) [PMID 30804502]; H4C15 (BioGRID) [PMID 30804502]; H4C16 (BioGRID) [PMID 30804502]; H4C2 (BioGRID) [PMID 30804502]; H4C3 (BioGRID) [PMID 30804502]; H4C4 (BioGRID) [PMID 30804502]; H4C5 (BioGRID) [PMID 30804502]; H4C6 (BioGRID) [PMID 30804502]; H4C8 (BioGRID) [PMID 30804502]; H4C9 (BioGRID) [PMID 30804502]; HDGFL2 (BioGRID) [PMID 33961781]; HNF4A (BIND) [PMID 14988562]; JMJD6 (IntAct/BioGRID) [PMID 28514442, 33961781]; KBTBD6 (BioGRID) [PMID 33961781]; KBTBD7 (BioGRID) [PMID 33961781]; KIF2A (IntAct/BioGRID) [PMID 26496610]; KLC3 (IntAct/BioGRID) [PMID 26496610].
NFKBIL1 interacts with KRT77 (BioGRID) [PMID 17353931]; LUC7L (IntAct/BioGRID) [PMID 17353931, 26186194, 28514442, 33961781]; MINDY4 (IntAct/BioGRID) [PMID 27173435]; MRPL44 (IntAct/BioGRID) [PMID 17353931]; MRPS18B (IntAct/BioGRID) [PMID 17353931]; MRPS22 (IntAct/BioGRID) [PMID 17353931]; MRPS34 (IntAct/BioGRID) [PMID 17353931]; NAP1L3 (BioGRID) [PMID 33961781]; NME7 (IntAct/BioGRID) [PMID 32296183]; NOL11 (BioGRID) [PMID 33961781]; NOLC1 (BioGRID) [PMID 33961781]; NOS1AP (BioGRID) [PMID 33961781]; PEX14 (IntAct/BioGRID) [PMID 35044719]; PIP4K2A (IntAct/BioGRID) [PMID 28514442, 33961781]; PNN (IntAct/BioGRID) [PMID 17353931, 33961781]; PPIG (BioGRID) [PMID 33961781]; PRAME (BioGRID) [PMID 33961781]; PRPF40A (BioGRID) [PMID 33961781]; PTPN5 (BioGRID) [PMID 33961781]; RFXANK (IntAct/BioGRID) [PMID 17353931]; RIGI (BioGRID) [PMID 32513696]; RNPS1 (IntAct/BioGRID) [PMID 17353931, 33961781]; RSBN1 (BioGRID) [PMID 33961781]; SAP18 (BioGRID) [PMID 33961781]; SETD1A (BioGRID) [PMID 33961781].
NFKBIL1 interacts with SETD2 (BioGRID) [PMID 33961781]; SNAPC3 (BioGRID) [PMID 33961781]; SNAPC4 (BioGRID) [PMID 33961781]; SPEN (BioGRID) [PMID 33961781]; SRRM2 (BioGRID) [PMID 33961781]; SRSF10 (BioGRID) [PMID 33961781]; STEEP1 (IntAct/BioGRID) [PMID 17353931]; SULF2 (BioGRID) [PMID 33961781]; THOC1 (IntAct/BioGRID) [PMID 26496610]; TMED1 (BioGRID) [PMID 33961781]; TMED5 (BioGRID) [PMID 33961781]; TNFRSF1A (IntAct/BioGRID) [PMID 28514442, 33961781]; TNFRSF1B (BioGRID) [PMID 33961781]; TNRC18 (BioGRID) [PMID 33961781]; TRIM27 (BioGRID) [PMID 33961781]; TSPYL4 (BioGRID) [PMID 33961781]; UBE2A (BioGRID) [PMID 28031328]; UBTF (BioGRID) [PMID 33961781]; USP42 (BioGRID) [PMID 33961781]; USP9X (BioGRID) [PMID 33961781]; UTP15 (BioGRID) [PMID 33961781]; UTP4 (BioGRID) [PMID 33961781]; VANGL1 (BioGRID) [PMID 33961781]; VANGL2 (BioGRID) [PMID 33961781]; WDR43 (BioGRID) [PMID 33961781].
NFKBIL1 interacts with WDR75 (BioGRID) [PMID 33961781]; XAB2 (BioGRID) [PMID 33961781]; ZC3H18 (IntAct/BioGRID) [PMID 28514442, 33961781]; ZCCHC10 (BioGRID) [PMID 33961781]; ZRANB1 (BioGRID) [PMID 35944360]; ZRANB2 (IntAct/BioGRID) [PMID 26186194, 28514442, 33961781].